# ZNF217 (zinc finger protein 217)

Organism: Homo sapiens
Source: TransmiR v3, ChIP-seq

Level 1: binding at a predicted promoter (115):
- hsa-mir-4785
- hsa-mir-582
- hsa-mir-6080
- hsa-mir-4477b
- hsa-mir-12119
- hsa-mir-608
- hsa-mir-638
- hsa-mir-3913-1
- hsa-mir-606
- hsa-mir-548z
- hsa-mir-1302-10
- hsa-mir-3202-1
- hsa-mir-5004
- hsa-mir-1469
- hsa-mir-4728
- hsa-mir-4734
- hsa-mir-6724-3
- hsa-mir-4429
- hsa-mir-4521
- hsa-mir-4441
- hsa-mir-4505
- hsa-mir-1244-1
- hsa-mir-6810
- hsa-mir-595
- hsa-mir-12136
- hsa-mir-30b
- hsa-mir-4706
- hsa-mir-636
- hsa-mir-9898
- hsa-mir-128-1
- hsa-mir-1302-3
- hsa-mir-4672
- hsa-mir-6529
- hsa-mir-5706
- hsa-mir-6505
- hsa-mir-3622b
- hsa-mir-1538
- hsa-mir-5707
- hsa-mir-1301
- hsa-mir-146b
- hsa-mir-4513
- hsa-mir-3975
- hsa-mir-629
- hsa-mir-4477a
- hsa-mir-4802
- hsa-mir-4784
- hsa-mir-6755
- hsa-mir-6859-2
- hsa-mir-3928
- hsa-mir-4754
- hsa-mir-4726
- hsa-mir-10396b
- hsa-mir-1252
- hsa-mir-5093
- hsa-mir-1183
- hsa-mir-885
- hsa-mir-6794
- hsa-mir-3139
- hsa-mir-6073
- hsa-mir-153-2
- hsa-mir-6724-4
- hsa-mir-10394
- hsa-mir-671
- hsa-mir-4655
- hsa-mir-7705
- hsa-mir-6753
- hsa-mir-7-3
- hsa-mir-3128
- hsa-mir-6772
- hsa-mir-1271
- hsa-mir-3692
- hsa-mir-3680-2
- hsa-mir-6793
- hsa-mir-10398
- hsa-mir-4437
- hsa-mir-4638
- hsa-mir-1284
- hsa-mir-4660
- hsa-mir-4737
- hsa-mir-4678
- hsa-mir-326
- hsa-mir-6859-4
- hsa-mir-12126
- hsa-mir-101-2
- hsa-mir-4748
- hsa-mir-2467
- hsa-mir-3652
- hsa-mir-11401
- hsa-mir-30d
- hsa-mir-3124
- hsa-mir-4440
- hsa-mir-8075
- hsa-mir-9-3
- hsa-mir-4690
- hsa-mir-1180
- hsa-mir-3648-1
- hsa-mir-6773
- hsa-mir-3667
- hsa-mir-3913-2
- hsa-mir-6744
- hsa-mir-8086
- hsa-mir-107
- hsa-mir-564
- hsa-mir-6724-1
- hsa-mir-6775
- hsa-mir-1226
- hsa-mir-4793
- hsa-mir-4999
- hsa-mir-4633
- hsa-mir-12128
- hsa-mir-6515
- hsa-mir-6724-2
- hsa-mir-3675
- hsa-mir-9902-1
- hsa-mir-10401

Level 2: binding at a promoter supported by high-throughput data (129):
hsa-mir-6844, hsa-mir-3192, hsa-mir-544b, hsa-mir-361, hsa-mir-3651, hsa-mir-1236, hsa-mir-4723, hsa-mir-548e, hsa-mir-4750, hsa-mir-5697, hsa-mir-1303, hsa-mir-4738, hsa-mir-933, hsa-mir-3064, hsa-mir-6834, hsa-mir-103a-1, hsa-mir-6878, hsa-mir-600, hsa-mir-6758, hsa-mir-580, hsa-mir-1278, hsa-mir-21, hsa-mir-589, hsa-mir-6859-3, hsa-mir-3165,
hsa-mir-6125, hsa-mir-3160-1, hsa-mir-4485, hsa-mir-4657, hsa-mir-6862-1, hsa-mir-5090, hsa-mir-647, hsa-mir-4677, hsa-mir-6873, hsa-mir-548al, hsa-mir-6831, hsa-mir-628, hsa-mir-6800, hsa-mir-4295, hsa-mir-4727, hsa-mir-5001, hsa-mir-6769a, hsa-mir-6752, hsa-mir-6853, hsa-mir-3115, hsa-mir-3656, hsa-mir-1914, hsa-mir-6862-2, hsa-mir-1255b-2, hsa-mir-5089,
hsa-mir-3662, hsa-mir-3677, hsa-mir-375, hsa-mir-5187, hsa-mir-548d-1, hsa-mir-1288, hsa-mir-554, hsa-mir-4434, hsa-mir-3150a, hsa-mir-95, hsa-mir-3173, hsa-mir-6866, hsa-mir-6889, hsa-mir-6797, hsa-mir-4789, hsa-mir-6852, hsa-mir-4756, hsa-mir-6791, hsa-mir-32, hsa-mir-5000, hsa-mir-6827, hsa-mir-3157, hsa-mir-5091, hsa-mir-4781, hsa-mir-6806,
hsa-mir-454, hsa-mir-3130-2, hsa-mir-4503, hsa-mir-6847, hsa-mir-4720, hsa-mir-4721, hsa-mir-6884, hsa-mir-6854, hsa-mir-3176, hsa-mir-499a, hsa-mir-5587, hsa-mir-548aw, hsa-mir-7110, hsa-mir-762, hsa-mir-5094, hsa-mir-5009, hsa-mir-5692b, hsa-mir-3655, hsa-mir-6766, hsa-mir-6804, hsa-mir-4749, hsa-mir-3146, hsa-mir-7109, hsa-mir-208b, hsa-mir-301a,
hsa-mir-1285-1, hsa-mir-195, hsa-mir-3654, hsa-mir-4263, hsa-mir-943, hsa-mir-579, hsa-mir-194-2, hsa-mir-6848, hsa-mir-6850, hsa-mir-4467, hsa-mir-497, hsa-mir-6877, hsa-mir-6802, hsa-mir-6803, hsa-mir-611, hsa-mir-6785, hsa-mir-4506, hsa-mir-4663, hsa-mir-6133, hsa-mir-4448, hsa-mir-3941, hsa-mir-4438, hsa-mir-5047, hsa-mir-3607, hsa-mir-6843,
hsa-mir-192, hsa-mir-4745, hsa-mir-4517, hsa-mir-940
